GO term: RNA polymerase III complex
Species: Macaca mulatta
Database: Gene Ontology annotations
Description: RNA polymerase III, one of three nuclear DNA-directed RNA polymerases found in all eukaryotes, is a multisubunit complex; typically it produces 5S rRNA, tRNAs and some of the small nuclear RNAs. Two large subunits comprise the most conserved portion including the catalytic site and share similarity with other eukaryotic and bacterial multisubunit RNA polymerases. The remainder of the complex is composed of smaller subunits (generally ten or more), some of which are also found in RNA polymerase I and others of which are also found in RNA polymerases I and II. Although the core is competent to mediate ribonucleic acid synthesis, it requires additional factors to select the appropriate template.
Identifier: GO:0005666
Synonyms: DNA-directed RNA polymerase III complex
Parent terms: is a DNA-directed RNA polymerase complex; is a nuclear protein-containing complex
Aspect: cellular component
Evidence codes: IBA biological aspect of ancestor; IEA electronic annotation

Genes annotated directly (1):
- CRCP (CGRP receptor component): part of, IEA

Genes annotated directly: part of, IEA; IBA (4):
POLR2F POLR2H POLR3F POLR3K

Genes annotated directly: part of, IBA; IEA (10):
POLR1C POLR3B POLR3C POLR3H POLR3G POLR3D POLR3A POLR3E POLR2E POLR3GL
